nucleoside monophosphate kinase activity
Gallus gallus, Gene Ontology annotations

Catalysis of the reaction: a ribonucleoside 5'-phosphate + ATP = a ribonucleoside 5'-diphosphate + ADP.

Identifier: GO:0050145
Synonyms: nucleoside-phosphate kinase activity
Parent terms: is a phosphotransferase activity, phosphate group as acceptor; is a nucleobase-containing compound kinase activity
Child terms with annotated genes: AMP kinase activity (8); GMP kinase activity (1); UMP kinase activity (3); CMP kinase activity (1)
Aspect: molecular function
Evidence codes: EXP inferred from experiment; IEA electronic annotation

Genes annotated directly (1):
- AK1 (adenylate kinase 1): enables, EXP PMID:1958702; EXP PMID:2161682; EXP PMID:2542324; EXP PMID:8431472; 1 more

Genes annotated directly: enables, IEA (4):
- AK4 (adenylate kinase 4)
- AK9 (adenylate kinase 9)
- CMPK1 (cytidine/uridine monophosphate kinase 1)
- CMPK2 (cytidine/uridine monophosphate kinase 2)

Further genes annotated to more specific terms (7):
A0A8V1ACL2, AK2, AK3, AK5, AK6, AK7, AK8
